gastrointestinal system cancer
Drosophila melanogaster, Alliance of Genome Resources disease annotations

An organ system cancer located in gastrointestinal tract that is manifested in organs of the gastrointestinal system.

Identifier: DOID:3119
Synonyms: cancer of digestive system; cancer of gastrointestinal tract; cancer of the digestive system; cancer of the gastrointestinal tract; digestive system cancer; digestive system cancers
Parent terms: is a organ system cancer; is a Gastrointestinal Neoplasms
Child terms with annotated genes: pharynx cancer (59); hepatobiliary system cancer (418); intestinal cancer (385); stomach cancer (185); esophageal cancer (125); oral cavity cancer (104); gastrointestinal lymphoma (1); gastrointestinal stromal tumor (17)
Further genes annotated only to more specific terms: 732
Evidence codes: IEA electronic annotation

Associated genes (12):
- alpha-Est3 (alpha-Esterase-3): implicated via orthology, IEA based on CES1 (Hsa)
- alpha-Est4 (alpha-Esterase-4): implicated via orthology, IEA based on CES1 (Hsa)
- alpha-Est5 (alpha-Esterase-5): implicated via orthology, IEA based on CES1 (Hsa)
- Apc (APC-like): implicated, CEA (Apc2<g10>|Apc<Q8>) PMID:23570874
- Apc2 (Adenomatous polyposis coli 2): implicated, CEA (Apc2<g10>|Apc<Q8>) PMID:23570874
- CG10445 (uncharacterized protein): implicated via orthology, IEA based on RAD5 (Sce)
- CG4757 (uncharacterized protein): implicated via orthology, IEA based on CES1 (Hsa)
- clt (cricklet): implicated via orthology, IEA based on CES1 (Hsa)
- Est-P (Esterase P): implicated via orthology, IEA based on CES1 (Hsa)
- Jhedup (Juvenile hormone esterase duplication): implicated via orthology, IEA based on CES1 (Hsa)
- lds (lodestar): implicated via orthology, IEA based on RAD5 (Sce)
- Med (Medea): implicated via orthology, IEA based on SMAD4 (Hsa)
